cytoplasmic dynein complex
Aspergillus nidulans FGSC A4, Gene Ontology annotations

Any dynein complex with a homodimeric dynein heavy chain core that catalyzes movement along a microtubule. Cytoplasmic dynein complexes participate in many cytoplasmic transport activities in eukaryotes, such as mRNA localization, intermediate filament transport, nuclear envelope breakdown, apoptosis, transport of centrosomal proteins, mitotic spindle assembly, virus transport, kinetochore functions, and movement of signaling and spindle checkpoint proteins. Some complexes participate in intraflagellar transport. Subunits associated with the dynein heavy chain mediate association between dynein heavy chain and cargoes, and may include light chains and light intermediate chains.

Identifier: GO:0005868
Parent terms: is a dynein complex
Aspect: cellular component
Evidence codes: IBA biological aspect of ancestor; IDA direct assay; IEA electronic annotation; IPI physical interaction; ISS sequence or structural similarity

Genes annotated directly (6):
- nudG (dynein light chain nudG): part of, IDA PMID:9832552; IPI with AspGD:ASPL0000062573 PMID:9832552; IBA; IEA
- ANIA_01333 (protein tctexA): part of, IBA
- ANIA_01953 (actin-related protein ArpA): part of, IDA PMID:10837229
- nudI (protein nudI): part of, IDA PMID:11972777; IBA
- nudA (dynein heavy chain): part of, IDA PMID:11972777; IBA; IEA; ISS PMID:8134356
- ANIA_04664 (protein nudN): part of, IBA; IEA
